Organism: Rattus norvegicus
Source: Gene Ontology annotations
Aspect: biological process
Evidence codes: IEA electronic annotation; ISO sequence orthology; ISS sequence or structural similarity

Genes annotated directly (2):
- Bok (BCL2 family apoptosis regulator BOK): involved in, ISS; IEA; ISO
- Fzd5 (frizzled class receptor 5): acts upstream of or within, ISO

Further genes annotated to more specific terms (2):
- Acvr1c (activin A receptor type 1C)
- Nodal (nodal growth differentiation factor)

GO term: regulation of chorionic trophoblast cell proliferation
Any process that modulates the frequency, rate or extent of chorionic trophoblast cell proliferation.
Identifier: GO:1901382
Parent terms: is a regulation of cell population proliferation
Regulates: regulates chorionic trophoblast cell proliferation
Child terms with annotated genes: negative regulation of chorionic trophoblast cell proliferation (2)
